Organism: Homo sapiens
Source: Harmonizome dataset HMDB Metabolites of Enzymes
Set type: metabolite
Association: protein-metabolite associations by manual literature curation
Measurement: association by literature curation

Genes (34):
- LIPA (lipase A, lysosomal acid type)
- CETP (cholesteryl ester transfer protein)
- PNPLA4 (patatin like domain 4, phospholipase and triacylglycerol lipase)
- DGAT1 (diacylglycerol O-acyltransferase 1)
- SLC27A1 (solute carrier family 27 member 1)
- APOE (apolipoprotein E)
- PNLIP (pancreatic lipase)
- LIPC (lipase C, hepatic type)
- CPT1A (carnitine palmitoyltransferase 1A)
- CES1 (carboxylesterase 1)
- LPL (lipoprotein lipase)
- CPT1B (carnitine palmitoyltransferase 1B)
- PNPLA3 (patatin like domain 3, 1-acylglycerol-3-phosphate O-acyltransferase)
- MOGAT3 (monoacylglycerol O-acyltransferase 3)
- MGLL (monoglyceride lipase)
- APOA1 (apolipoprotein A1)
- P4HB (prolyl 4-hydroxylase subunit beta)
- APOB (apolipoprotein B)
- CD36 (CD36 molecule (CD36 blood group))
- DGAT2 (diacylglycerol O-acyltransferase 2)
- LIPE (lipase E, hormone sensitive type)
- MOGAT2 (monoacylglycerol O-acyltransferase 2)
- CPT2 (carnitine palmitoyltransferase 2)
- PLB1 (phospholipase B1)
- APOA5 (apolipoprotein A5)
- APOC3 (apolipoprotein C3)
- PNLIPRP2 (pancreatic lipase related protein 2 (gene/pseudogene))
- PNLIPRP1 (pancreatic lipase related protein 1)
- MTTP (microsomal triglyceride transfer protein)
- LIPG (lipase G, endothelial type)
- APOA4 (apolipoprotein A4)
- LIPF (lipase F, gastric type)
- MOGAT1 (monoacylglycerol O-acyltransferase 1)
- CEL (carboxyl ester lipase)

Set: TG(18:3(6Z,9Z,12Z)/18:1(11Z)/18:3(6Z,9Z,12Z))
Link: http://www.hmdb.ca/metabolites/HMDB52971
